# cerebral cortex GABAergic interneuron differentiation

Organism: Mus musculus
Source: Gene Ontology annotations
Aspect: biological process
Evidence codes: IEA electronic annotation; IGI genetic interaction; IMP mutant phenotype

The process in which a relatively unspecialized cell acquires specialized features of a GABAergic interneuron residing in the cerebral cortex.

Genes annotated directly (4):
- Ascl1 (achaete-scute family bHLH transcription factor 1): involved in, IEA
- Dlx1 (distal-less homeobox 1): acts upstream of or within, IGI with Dlx2 (occurs in cerebral cortex; results in acquisition of features of interneuron) PMID:15028753; IGI with Dlx2 (occurs in cerebral cortex; results in acquisition of features of GABAergic neuron) PMID:15028753
- Dlx2 (distal-less homeobox 2): acts upstream of or within, IGI with Dlx1 (occurs in cerebral cortex; results in acquisition of features of interneuron) PMID:15028753; IGI with Dlx1 (occurs in cerebral cortex; results in acquisition of features of GABAergic neuron) PMID:15028753
- Nkx2-1 (NK2 homeobox 1): acts upstream of or within, IMP (occurs in cerebral cortex; results in acquisition of features of interneuron) PMID:15028753; IMP (occurs in cerebral cortex; results in acquisition of features of somatostatin secreting cell) PMID:15028753; IMP (occurs in cerebral cortex; results in acquisition of features of GABAergic neuron) PMID:15028753; IMP (occurs in telencephalon; results in acquisition of features of interneuron) PMID:18786356; 3 more

Further genes annotated to more specific terms (8):
Arx Cntn2 Drd1 Drd2 Fezf2 Lhx6 Rac1 Rac3

Identifier: GO:0021892
Parent terms: is a cerebral cortex neuron differentiation; is a GABAergic neuron differentiation
Child terms with annotated genes: cerebral cortex GABAergic interneuron fate commitment (2); cerebral cortex GABAergic interneuron development (8)
